Organism: Mus musculus (genes given as human orthologs)
Source: Harmonizome dataset MPO Gene-Phenotype Associations
Set type: phenotype
Association: gene-phenotype associations from phenotyping studies of knockout mice
Measurement: association by various assays depending on phenotype

Genes (7):
ABCA12 ABCG1 APOA1 APOF HP NCEH1 RXRB

Gene list: decreased cholesterol efflux
reduced level of removal of excess cholesterol from cells by an active transport pathway (Mammalian Phenotype Ontology, MP_0003193)
Link: http://www.informatics.jax.org/searches/Phat.cgi?id=MP:0003193
